# HAL9 (Hal9p)

Organism: Saccharomyces cerevisiae
Source: TFLink, small- and large-scale evidence

Targets (223):
ADH1, MNN1, GPI15, SEN15, SLY1, PHO89, OYE2, MPC3, FPR2, RPS23A, OPY1, DCG1, ABF2, TDA1, ARG1, MIH1, ALD2, MRPL1, PRM7, FSH2, SAS4, ARF1, ALT1, ISU2, AIM7,
RPS23B, RPL3, VPS1, ERG12, GPD2, FYV1, TY1B-DR1, EDS1, FUB1, SPR3, HAL9, NCP1, DFG5, CPR1, MKC7, OAC1, CSE4, TAZ1, DGA1, SMC4, SSU1, NDT80, PDR17, CUP9, HEM13,
TNA1, PAF1, QDR2, MCT1, NDE1, GPX2, HMRA2, WTM1, KRE6, MBP1, TPO1, FRA1, CHK1, GEP3, PGS1, PDR5, LEU1, FLO11, STP4, RIX1, RPS19A, CTR1, ENV11, PDR16, DCN1,
RPL35A, PSF3, IMA3, PKH3, RPC82, EXO84, RPL37A, CTF4, RPL21B, MET1, MCH4, EHT1, VMA16, GPP2, QCR2, DAS1, SUB2, RPL14B, KAR2, SCS7, CRM1, BAT1, ADE12, YBT1, HNM1,
RCM1, RIM9, NOC2, CDC24, GGC1, SWI1, CWP1, KTR2, BDF2, PET9, ASI3, FMO1, SPS2, IFH1, TOA1, RPL27B, IZH4, MNR2, CDC23, HST4, BAT2, HIM1, STB4, OAF3, ILV3,
CYC1, FMP48, MTR10, MGA2, TGS1, RPS11A, PRE3, ILV5, SRP54, BET2, HSP12, DIC1, ERG28, RAX2, SRL2, HTB2, PCL1, TEF1, HIS3, ERG27, ALK1, RPL31A, FRE1, CDC14, DBF20,
PRP28, AKR2, ECM13, PHO8, ROY1, PTR2, LYS9, CPR4, ATG9, RAD34, AHA1, MBF1, MIG2, ADD66, FET4, TVP23, RPC19, ALD5, LAM1, RPM2, SCT1, HMS1, PMP1, RRP3, SLH1,
IPT1, VMA1, RPC40, MSN4, GAT2, YHB1, HXT2, ERG8, YGP1, UPF3, BAS1, NOP16, IDH2, RBS1, PAU4, CHL1, SGE1, RSF2, STE14, MIA40, ATR1, CYC2, GND1, TRM13, RRP14,
TDH2, LGE1, KAR3, GAR1, PZF1, ERG26, SIS1, MUS81, MMM1, RPL16B, IRC13, ADH3, MRPS18, RRP8, KAR4, ENA1, TY1A-DR1, PHM7, AIM17, RIX7, RMD1, IDP2, RPS13
